maxillary sinusitis
Drosophila melanogaster, Alliance of Genome Resources disease annotations

A sinusitis which involves infection of maxillary sinuses that causes pain or pressure over the cheeks just below the eyes, tooth ache, and headache.

Identifier: DOID:2051
Parent terms: is a sinusitis
Evidence codes: IEA electronic annotation

Associated genes (1):
- pll (pelle): implicated via orthology, IEA based on IRAK4 (Hsa)
